Organism: Homo sapiens
Source: DisGeNET, curated associations
Class: Disease or Syndrome

Associated genes (6):
- MAPT (microtubule associated protein tau): score 0.70; CTD, ORPHANET; 4 papers
- STX6 (syntaxin 6): score 0.43; CTD; 1 papers
- MOBP (myelin associated oligodendrocyte basic protein): score 0.42; CTD; 1 papers
- EIF2AK3 (eukaryotic translation initiation factor 2 alpha kinase 3): score 0.41; CTD; 1 papers
- SRSF2 (serine and arginine rich splicing factor 2): score 0.30; CTD; 1 papers
- TRA2B (transformer 2 beta homolog): score 0.30; CTD; 1 papers

Disease: Progressive supranuclear palsy
UMLS: C0038868
